Organism: Macaca mulatta
Source: Gene Ontology annotations
Aspect: molecular function
Evidence codes: IEA electronic annotation

Genes annotated directly (2):
- ASIC3 (acid sensing ion channel subunit 3): enables, IEA
- ASIC1 (acid sensing ion channel subunit 1): enables, IEA

Further genes annotated to more specific terms (25):
- KCNMB3 (potassium calcium-activated channel subfamily M regulatory beta subunit 3)
- TRPM4 (transient receptor potential cation channel subfamily M member 4)
- TMEM63A (transmembrane protein 63A)
- TMEM63C (transmembrane protein 63C)
- KCNMB4 (potassium calcium-activated channel subfamily M regulatory beta subunit 4)
- CATSPER4 (cation channel sperm associated 4)
- ANO1 (anoctamin 1)
- KCNN1 (potassium calcium-activated channel subfamily N member 1)
- KCNN3 (potassium calcium-activated channel subfamily N member 3)
- KCNMB1 (potassium calcium-activated channel subfamily M regulatory beta subunit 1)
- TRPM5 (transient receptor potential cation channel subfamily M member 5)
- KCNT1 (potassium sodium-activated channel subfamily T member 1)
- PKD2L1 (polycystin 2 like 1, transient receptor potential cation channel)
- CATSPER1 (cation channel sperm associated 1)
- KCNMA1 (potassium calcium-activated channel subfamily M alpha 1)
- ANO6 (anoctamin 6)
- TMEM63B (transmembrane protein 63B)
- KCNMB2 (potassium calcium-activated channel subfamily M regulatory beta subunit 2)
- CATSPER2 (cation channel sperm associated 2)
- KCNN2 (potassium calcium-activated channel subfamily N member 2)
- KCNT2 (potassium sodium-activated channel subfamily T member 2)
- KCNN4 (potassium calcium-activated channel subfamily N member 4)
- CALHM1 (calcium homeostasis modulator 1)
- KCNK18 (potassium two pore domain channel subfamily K member 18)
- ANO10 (anoctamin 10)

GO term: monoatomic ion-gated channel activity
Enables the transmembrane transfer of a solute by a channel that opens in response to a specific ion stimulus.
Identifier: GO:0022839
Synonyms: monoatomic ion gated channel activity
Parent terms: is a ligand-gated channel activity
Child terms with annotated genes: calcium-activated cation channel activity (23); intracellular sodium-activated potassium channel activity (2); chloride-activated potassium channel activity (1)
